Disease: congenital bile acid synthesis defect 1
Species: Caenorhabditis elegans
Database: Alliance of Genome Resources disease annotations
Description: A congenital bile acid synthesis defect characterized by progressive cholestatic liver disease, giant cell hepatitis, malabsorption of fat and fat-soluble vitamins, increased serum bilirubin and decreased serum cholesterol that has material basis in homozygous or compound heterozygous mutation in the HSD3B7 gene on chromosome 16p.
Identifier: DOID:0111071
Synonyms: 3-beta-hydroxy-delta-5-C27-steroid oxidoreductase deficiency; CBAS1; Congenital Bile Acid Synthesis Defect Type 1 (CBAS1); deficiency of 3-beta-hydroxy-delta-5-C27-steroid oxidoreductase; HSD3B7-RELATED CONDITION
Parent terms: is a congenital bile acid synthesis defect
Evidence codes: IEA electronic annotation

Associated genes (1):
- C32D5.12 (3-beta hydroxysteroid dehydrogenase/isomerase domain-containing protein): implicated via orthology, IEA based on HSD3B7 (Hsa)
